# regulation of miRNA processing

Organism: Bos taurus
Source: Gene Ontology annotations
Aspect: biological process
Evidence codes: IEA electronic annotation

Any process that modulates the frequency, rate or extent of microRNA processing.

Genes annotated directly (1):
- TARBP2 (TARBP2 subunit of RISC loading complex): involved in, IEA

Further genes annotated to more specific terms (7):
- BMP4 (bone morphogenetic protein 4)
- TGFB1 (transforming growth factor beta 1)
- BCDIN3D (BCDIN3 domain containing RNA methyltransferase)
- ZC3H10 (zinc finger CCCH-type containing 10)
- TRUB1 (TruB pseudouridine synthase family member 1)
- DGCR8 (DGCR8 microprocessor complex subunit)
- STAT3 (signal transducer and activator of transcription 3)

Identifier: GO:1903798
Synonyms: regulation of gene silencing by miRNA, production of miRNAs; regulation of microRNA-mediated gene silencing, production of microRNAs
Parent terms: is a regulation of regulatory ncRNA processing
Regulates: regulates miRNA processing
Child terms with annotated genes: negative regulation of miRNA processing (3); positive regulation of miRNA processing (4); regulation of pre-miRNA processing (3); regulation of primary miRNA processing (3)
